Organism: Homo sapiens
Source: DSigDB
Evidence: text mining of abstracts

Genes named with it (1):
- CSF3 (colony stimulating factor 3): PMID 19744710, 22082134, 23616245, 20448361, 21600090, 21130493

Compound: Aclacinon
